purine ribonucleoside triphosphate binding
Dictyostelium discoideum, Gene Ontology annotations

Binding to a purine ribonucleoside triphosphate, a compound consisting of a purine base linked to a ribose sugar esterified with triphosphate on the sugar.

Identifier: GO:0035639
Parent terms: is a nucleoside phosphate binding
Child terms with annotated genes: ATP binding (733); GTP binding (222)
Aspect: molecular function
Further genes annotated only to more specific terms: 949
Evidence codes: IEA electronic annotation

Genes annotated directly (1):
- ragC (Ras-related GTP-binding protein): enables, IEA
